# BAGE family (BAGE)

Organism: Homo sapiens
Source: HGNC gene groups

Members (5):
BAGE, BAGE2, BAGE3, BAGE4, BAGE5

Identifier: HGNC group 1848
